microtubule-based transport (GO:0099111)
Drosophila melanogaster, FlyEnrichr library GO Biological Process GeneRIF Predicted zscore

Set type: genes predicted for the term from their co-expression with genes already linked to it

Genes (127):
- Acf (ATP-dependent chromatin assembly factor large subunit)
- ADD1 (ADD domain-containing protein 1)
- ago (archipelago)
- asp (abnormal spindle)
- Bap170 (Brahma associated protein 170kD)
- BicD (Bicaudal D)
- bin3 (bicoid-interacting protein 3)
- Blm (Bloom syndrome helicase)
- Brca2 (BRCA2, DNA repair associated)
- bru1 (bruno 1)
- btz (barentsz)
- Capr (Caprin)
- Cenp-C (Centromeric protein-C)
- CG6927 (uncharacterized protein)
- Chd1 (Chromodomain-helicase-DNA-binding protein 1)
- chif (chiffon)
- cup (cup)
- CycA (Cyclin A)
- CycD (Cyclin D)
- CycE (Cyclin E)
- dco (discs overgrown)
- Dcr-1 (Dicer-1)
- del (deadlock)
- dom (domino)
- Duox (Dual oxidase)
- dx (deltex)
- E(bx) (Enhancer of bithorax)
- E23 (Early gene at 23)
- east (enhanced adult sensory threshold)
- eIF4E1 (eukaryotic translation initiation factor 4E1)
- eIF4G1 (eukaryotic translation initiation factor 4G1)
- elg1 (enhanced level of genomic instability 1)
- Etl1 (Etl1)
- fs(1)M3 (female sterile (1) M3)
- fs(1)N (female sterile (1) Nasrat)
- Fs(2)Ket (Female sterile (2) Ketel)
- G9a (G9a)
- gammaTub37C (gamma-Tubulin at 37C)
- Girdin (girdin)
- Grip71 (Grip71)
- Grip84 (Gamma-tubulin ring protein 84)
- grp (grapes)
- gwl (greatwall)
- Gyc76C (Guanylyl cyclase at 76C)
- H (Hairless)
- hang (hangover)
- Hira (hira)
- hop (hopscotch)
- Jabba (jabba)
- Jarid2 (Jumonji, AT rich interactive domain 2)
- kis (kismet)
- Klp10A (Kinesin-like protein at 10A)
- Larp7 (La related protein 7)
- lin (lines)
- lok (loki)
- Mcm2 (Minichromosome maintenance 2)
- Mi-2 (Mi-2)
- msk (moleskin)
- msl-1 (male-specific lethal 1)
- Mgtor (Megator)
- mu2 (mutator 2)
- mud (mushroom body defect)
- mus101 (mutagen-sensitive 101)
- Naa15-16 (N(alpha)-acetyltransferase 15/16)
- Nap1 (Nucleosome assembly protein 1)
- Nbr (Nibbler)
- Nedd4 (Nedd4)
- nej (nejire)
- nito (spenito)
- Nost (Nostrin)
- NSD (Nuclear receptor binding SET domain protein)
- Nup153 (Nucleoporin 153kD)
- Nup154 (Nucleoporin 154kD)
- Nup358 (Nucleoporin 358kD)
- osa (osa)
- otu (ovarian tumor)
- ovo (ovo)
- Pcl (Polycomblike)
- pds5 (precocious dissociation of sisters 5)
- PolD1 (DNA polymerase delta subunit 1)
- PolH (DNA polymerase eta)
- Polr2A (RNA polymerase II subunit A)
- polybromo (polybromo)
- POSH (Plenty of SH3s)
- pps (protein partner of snf)
- Ptp69D (Protein tyrosine phosphatase 69D)
- Pxt (Peroxinectin-like)
- Ranbp21 (Ranbp21)
- raptor (raptor)
- Rbf (Retinoblastoma-family protein)
- rdx (roadkill)
- RhoGEF2 (Rho guanine nucleotide exchange factor 2)
- rictor (rapamycin-insensitive companion of Tor)
- rig (rigor mortis)
- rin (rasputin)
- rno (rhinoceros)
- rod (rough deal)
- Rok (Rho kinase)
- Sas-4 (Spindle assembly abnormal 4)
- Scm (Sex comb on midleg)
- Sec16 (Secretory 16)
- Set8 (SET domain containing 8)
- skd (skuld)
- slmb (supernumerary limbs)
- slpr (slipper)
- smg (smaug)
- spd-2 (spindle defective 2)
- spn-E (spindle E)
- srl (spargel)
- SRPK (SR Protein Kinase)
- ssp2 (short spindle 2)
- stc (shuttle craft)
- Sym (Symplekin)
- Tao (Tao)
- Top1 (Topoisomerase 1)
- Topors (Topoisomerase I-interacting protein)
- TppII (Tripeptidyl-peptidase II)
- tral (trailer hitch)
- Tudor-SN (Tudor staphylococcal nuclease)
- tws (twins)
- Uba1 (Ubiquitin activating enzyme 1)
- Ubr3 (Ubr3 ubiquitin ligase)
- vas (vasa)
- vig2 (vig2)
- wisp (wispy)
- woc (without children)
- yem (yemanuclein)
